# MH1 domain binding

Organism: Mus musculus
Source: Gene Ontology annotations
Aspect: molecular function
Evidence codes: ISO sequence orthology; ISS sequence or structural similarity

Binding to a MH1 (MAD homology 1) protein domain. The MH1 domain is found at the amino terminus of MAD related proteins such as Smads and can mediate DNA binding in some proteins. Smads also use the MH1 domain to interact with some transcription factors.

Genes annotated directly (1):
- Hmga2 (high mobility group AT-hook 2): enables, ISS; ISO

Identifier: GO:0035501
Synonyms: MAD homology 1 domain binding
Parent terms: is a protein domain specific binding
